PBX3 (Homo sapiens): relations recorded in curated interaction databases

PBX3 interacts with AGTRAP (IntAct/BioGRID/HPRD) [PMID 16189514, 19060904, 25416956, 32296183]; ARFIP2 (IntAct/BioGRID) [PMID 32296183]; ARL6IP1 (IntAct/BioGRID) [PMID 25416956]; BIK (IntAct/BioGRID) [PMID 32296183]; BSND (IntAct/BioGRID) [PMID 32296183]; C5orf24 (IntAct/BioGRID) [PMID 28514442, 33961781]; CAV3 (IntAct/BioGRID) [PMID 32296183]; CCDC120 (IntAct/BioGRID) [PMID 28514442, 33961781]; CFTR (IntAct) [PMID 35156780]; CIC (BioGRID) [PMID 29844126]; CIDEB (IntAct/BioGRID) [PMID 32296183]; CMTM4 (IntAct/BioGRID) [PMID 32296183]; CMTM5 (IntAct/BioGRID) [PMID 32296183]; COQ8A (IntAct/BioGRID) [PMID 32296183]; CPLX2 (IntAct/BioGRID) [PMID 32296183]; DDX39A (BioGRID) [PMID 32393512]; DESI2 (IntAct/BioGRID) [PMID 32296183]; DGAT2L6 (IntAct/BioGRID) [PMID 32296183]; DNAAF8 (IntAct/BioGRID) [PMID 28514442, 33961781]; EN1 (BioGRID) [PMID 33961781]; FADS6 (IntAct/BioGRID) [PMID 32296183]; FAM177A1 (IntAct/BioGRID) [PMID 32296183]; FAM222A (IntAct/BioGRID) [PMID 28514442, 33961781]; FHL2 (BioGRID) [PMID 33961781]; FKBP7 (IntAct/BioGRID) [PMID 32296183].
PBX3 interacts with FOXE1 (IntAct/BioGRID) [PMID 25609649]; FSD2 (IntAct/BioGRID) [PMID 25416956, 31515488, 32296183]; GAD2 (IntAct/BioGRID) [PMID 32296183]; GBP7 (IntAct/BioGRID) [PMID 32296183]; HIGD1C (IntAct/BioGRID) [PMID 32296183]; HNRNPL (BioGRID) [PMID 28611215]; HOXA9 (BioGRID/HPRD) [PMID 10082572]; HOXB8 (BioGRID/HPRD) [PMID 11438208, 11571641]; HSD17B13 (IntAct/BioGRID) [PMID 32296183]; INPP5K (IntAct/BioGRID) [PMID 32296183]; INSYN1 (IntAct/BioGRID) [PMID 32296183]; ITGB3BP (IntAct/BioGRID) [PMID 32296183]; JPH3 (IntAct) [PMID 32814053]; KRT27 (IntAct/BioGRID) [PMID 32296183]; KRT31 (IntAct/BioGRID) [PMID 32296183]; LIME1 (IntAct/BioGRID) [PMID 32296183]; LMX1B (IntAct/BioGRID) [PMID 26186194, 28514442, 33961781]; MAB21L1 (IntAct/BioGRID) [PMID 26186194, 28514442, 33961781]; MAB21L2 (IntAct/BioGRID) [PMID 26186194, 28514442, 33961781]; MAGEA1 (IntAct/BioGRID) [PMID 25416956, 26186194, 28514442, 33961781]; MAGEC2 (IntAct/BioGRID) [PMID 25416956]; MAL2 (IntAct/BioGRID) [PMID 25416956, 32296183]; MAP3K20 (BioGRID) [PMID 33961781]; MBLAC2 (IntAct/BioGRID) [PMID 32296183]; MDK (IntAct/BioGRID) [PMID 32296183].
PBX3 interacts with MEIS1 (BIND/HPRD) [PMID 12520008, 15466398]; MEIS2 (IntAct/BioGRID/HPRD) [PMID 11438208, 26186194, 28514442, 33961781]; MICOS13 (IntAct/BioGRID) [PMID 32296183]; MTERF3 (IntAct/BioGRID) [PMID 32296183]; MYC (BioGRID) [PMID 35013218]; MYCN (BioGRID) [PMID 35013218]; NUDT9 (IntAct/BioGRID) [PMID 32296183]; PKNOX1 (IntAct) [PMID 19559479, 35914814]; PKNOX2 (BioGRID) [PMID 33961781]; PLIN3 (IntAct/BioGRID) [PMID 32296183]; PRB3 (IntAct/BioGRID) [PMID 32296183]; PTPN9 (IntAct/BioGRID) [PMID 32296183]; RABAC1 (IntAct/BioGRID) [PMID 19060904, 32296183]; RBBP8 (BioGRID) [PMID 31636387]; REEP5 (IntAct/BioGRID) [PMID 32296183]; RHBDD2 (IntAct/BioGRID) [PMID 32296183]; RHEX (IntAct/BioGRID) [PMID 32296183]; RNF186 (IntAct/BioGRID) [PMID 32296183]; RPRM (IntAct/BioGRID) [PMID 32296183]; SCAMP1 (IntAct/BioGRID) [PMID 32296183]; SFT2D2 (IntAct/BioGRID) [PMID 32296183]; SIN3A (IntAct/BioGRID) [PMID 32296183]; SMPD2 (IntAct/BioGRID) [PMID 32296183]; SYP (IntAct/BioGRID) [PMID 32296183]; SYPL1 (IntAct/BioGRID) [PMID 32296183].
PBX3 interacts with TBX5 (BioGRID) [PMID 35182466]; TFIP11 (IntAct/BioGRID) [PMID 32296183]; TLX1 (IntAct) [PMID 19559479]; TMCO2 (IntAct/BioGRID) [PMID 32296183]; TMEM196 (IntAct/BioGRID) [PMID 32296183]; TMOD3 (IntAct/BioGRID) [PMID 28514442]; TNIP2 (BioGRID) [PMID 27609421]; TPD52L1 (IntAct/BioGRID) [PMID 32296183]; TPM3 (BioGRID) [PMID 25416956]; TRAF1 (IntAct/BioGRID) [PMID 25416956, 32296183]; TRIM44 (IntAct/BioGRID) [PMID 25416956]; TSHZ1 (BioGRID) [PMID 33961781]; TVP23B (IntAct/BioGRID) [PMID 32296183]; VWA5A (IntAct/BioGRID) [PMID 28514442, 33961781]; ZNF655 (IntAct/BioGRID) [PMID 32296183]; ZNHIT3 (IntAct/BioGRID) [PMID 20211142].